# protein/peptide accumulation: increased (sirolimus)

Organism: Saccharomyces cerevisiae S288C
Source: Saccharomyces Genome Database phenotype annotations

Genes whose perturbation gives this phenotype (12):
- ATG1 (serine/threonine protein kinase ATG1): null, classical genetics, increased levels of Tif4632p (eIF4G2) resulting from a reduction in autophagic degradation in rapamy PMID:37984430
- IML1 (GTPase-activating protein IML1): null, classical genetics, Npr3p is stabilized in cells treated with rapamycin PMID:25073740
- MTC5 (Mtc5p): null, classical genetics, Npr3p is stabilized in cells treated with rapamycin PMID:25073740
- RMD5 (ubiquitin-protein ligase RMD5): null, classical genetics, sirolimus is rapamycin; rapamycin accelerated internalization and turnover is delayed; Hxt7p is stab PMID:17986252
- RRD1 (peptidylprolyl isomerase RRD1): null, classical genetics, sirolimus is rapamycin PMID:19494127; null, classical genetics, sirolimus is rapamycin; no detectable loss of Sgs1p fusion protein 60 min following rapamycin treatm PMID:21639830
- RTC1 (Rtc1p): null, classical genetics, Npr3p is stabilized in cells treated with rapamycin PMID:25073740
- SEA4 (Sea4p): null, classical genetics, Npr3p is stabilized in cells treated with rapamycin PMID:25073740
- SIT4 (type 2A-related serine/threonine-protein phosphatase SIT4): null, classical genetics, sirolimus is rapamycin PMID:19494127
- VID28 (glucose-induced degradation complex subunit VID28): null, classical genetics, sirolimus is rapamycin; rapamycin accelerated internalization and turnover is impaired; Hxt7p is sta PMID:17986252
- VID30 (glucose-induced degradation complex subunit VID30): null, classical genetics, sirolimus is rapamycin; rapamycin accelerated internalization and turnover is delayed; Hxt7p is stab PMID:17986252
- VPS4 (AAA family ATPase VPS4): null, classical genetics, clearance of polyubiquitinated proteins is impaired in the null mutant and contrasts with wt cells w PMID:37984430
- ZUO1 (zuotin): null, classical genetics, clearance of polyubiquitinated proteins is impaired in the chaperone mutant similar to the knockout  PMID:37984430; null, classical genetics, clearance of polyubiquitinated proteins is impaired in the null mutant and contrasts with wt cells w PMID:37984430; null, classical genetics, delayed clearance of misfolded, cytoplasmically-localized (signal-sequence deleted) and mutated carb PMID:37984430; 4 more

Parent terms: is a protein/peptide accumulation: increased
